Organism: Danio rerio
Source: Gene Ontology annotations
Aspect: molecular function
Evidence codes: IDA direct assay

Genes annotated directly (2):
- slc5a12 (solute carrier family 5 member 12): enables, IDA PMID:17255103
- slc5a8l (solute carrier family 5 member 8, like): enables, IDA PMID:17255103

GO term: monocarboxylate:sodium symporter activity
Enables the transfer of a solute or solutes from one side of a membrane to the other according to the reaction: monocarboxylate(out) + Na+(out) = monocarboxylate(in) + Na+(in).
Identifier: GO:0140161
Parent terms: is a organic acid:sodium symporter activity; is a monocarboxylic acid transmembrane transporter activity
